Set: 20459861-TableS3c
Species: Homo sapiens
Database: Enrichr library GeneSigDB
Study: PMID:20459861
Set type: gene signatures transcribed from tables of published papers
Resource: https://pubmed.ncbi.nlm.nih.gov/22110038/

Genes (14):
ITGB5, ITGB4, ITGA2, ITGB1, ITGB8, ITGB3, ITGAM, DAG1, ITGA9, ITGBL1, ITGA10, ITGA3, ITGA7, TNFAIP6
